METRONIDAZOLE
Homo sapiens, Probes & Drugs

Targets (7):
- TSHR (thyroid stimulating hormone receptor): biochemical pActivity 4.8
- MAPK1 (mitogen-activated protein kinase 1): biochemical pActivity 4.92
- EHI_155440: biochemical pActivity 5.48
- RDXA: potentiator
- THRB (thyroid hormone receptor beta): biochemical pActivity 5.15
- LMNA (lamin A/C): biochemical pActivity 5.6
- ALDH1A1 (aldehyde dehydrogenase 1 family member A1): biochemical pActivity 5.1
